# DR1 (down-regulator of transcription 1)

Organism: Homo sapiens
Source: ChEA3, Enrichr query co-occurrence library
Content: the 300 genes that most often appear with the factor in gene lists submitted for enrichment analysis

Co-occurring genes (299):
NCOA3 TRAF3 PRNP EPRS1 MRPS7 CTDSP2 YWHAZ MRPS12 BHLHE40 POLR1G SERBP1 POLR1B JUN PDPK1 AURKB HNRNPU KLF6 TMED5 HOOK2 ACTR3 ARF4 PTP4A1 PPP1CB ACTR2 CLIC4
SRSF1 FEM1C DDR2 RTN4 MCL1 MBNL1 CD164 SLC38A2 DEK ANP32E KPNA4 HMGB1 SYNCRIP SRCAP PXDN GNPDA1 EGR1 GNAI3 HNRNPA2B1 DHX15 TNPO1 VIM USP1 ACTB EIF5
NAP1L1 TMPO AZIN1 NAA50 BZW1 DUSP6 CSNK1A1 HSPH1 DDX3X NUCKS1 MATR3 SLC16A1 CISD2 SUB1 KIF5B UBE2D3 EIF4G2 GTPBP4 EIF1 HSPA8 YBX1 XPO1 SP3 PCNA FOS
SRSF3 TFRC CCND1 G3BP2 NPM1 CLTC DNAJA1 RAN BCLAF1 PTGES3 SRSF10 DDX21 FUBP1 HHAT GLS2 MTDH LDHA EIF6 HIF1A CDC50A CACYBP HSPA4 HSP90AA1 GMFB CAPRIN1
CNN3 MYC DNPEP PPP1R15B DUSP12 LBR CALU NAMPT CDK1 KPNB1 HOOK1 TXNIP CMPK1 IRF2BP2 SET DCK CNBP CREB1 SMC4 RAD21 CDKN1A TBL1XR1 MARCKS CELSR1 ETF1
CDC42 ETNK1 SMARCA5 TPM4 CITED2 ITM2C PKN1 HNRNPK PTEN PTBP3 RRM2 RBBP4 CBFB WNK1 CAPZA2 DDIT4 LRIG1 TUBB2A IVNS1ABP CANX MLF2 B3GNT2 MYH9 MCM4 CD44
CSE1L PABPC1 BTG2 SFPQ PICALM PPP3R1 CHD1 TOP1 OSBPL8 PKM NUFIP2 COLEC11 PPP1R12A BTG1 RAP1B NEK7 TPM3 KPNA2 UBA2 RAB10 ENO1 CDK6 ATP2A2 ZFAND5 TRA2B
RAB18 SLC2A1 NUDT21 HSPA5 CCNA2 PTP4A2 LYPLA1 TMX1 ENAH TMEM123 STAG2 SRSF7 STMN1 CD2AP HSP90AB1 CBX5 TUBA1B SMNDC1 RO60 ZEB2 CAPZA1 TMED2 IPO7 CTNNB1 EEF1A1
MAPK1 PSMA5 DDOST NAA15 CBX3 CTSC ITGB1 ZFP36L1 NUCLEOLIN PTMA UHMK1 NRAS RNF11 GADD45A MTHFD2 RCN2 UBE2N YWHAG PITRM1 CHORDC1 GNA13 TWF1 LMNB1 PSAT1 HNRNPDL
ID2 KPNA3 CYRIB ARPC5 HNRNPF CAND1 DDX5 PRKAR1A STAT1 UGCG MARCKSL1 IQGAP1 HMGB2 CDV3 ARID5B KIF11 ADD3 FTH1 ALDOA YY1 HMGCS1 TFAM PSIP1 ACTG1 TCEA1P2
ERRFI1 SSR1 CDC73 GLUL HNRNPR CYCS TMOD3 MAX LIN7C PGK1 DHX9 HECA RBPJ MTF2 TPM1 PAPOLA STK17B B2M TSC22D2 HOOK3 HSPA9 LRRC58 TM9SF3 LCOR WDR26
NR3C1 ZRANB2 ANXA2 MAPK6 YWHAQ VCL PCNP YWHAB SMC2 CORO1C ADAM10 RAB1A FOXN2 AGFG1 NCKAP1 ARIH1 RAP2C TAGLN2 RANBP2 ELL2 JUNB ZZZ3 SPCS3 SGK1
